MP:0003331 increased hepatocellular carcinoma incidence
Mus musculus, Enrichr library MGI Mammalian Phenotype 2017

Set type: genes associated with a phenotype

Genes (57):
Bhmt, Ranbp2, Psmb9, Becn1, Ccndbp1, S100a4, Cers2, Bub1, Rassf1, Cbx7, Atp11c, Mcm4, Trim24, Iqgap2, Rassf5, Sptbn1, Rint1, Hic1, Acox1, Apc, Prkar1a, Ccdc80, Trp53, Abcb4, Mc4r,
Txnip, Prdx1, Fhit, Mcm9, Eaf2, Sav1, Entpd5, URAHP, Bhlha15, Stk11, Lgals3, Atm, Ndrg2, Htatip2, Gnmt, Fbxo4, Gtf2ird1, Mir122, Stag1, Fah, Smurf2, Sod1, Cdkn1a, Bub1b, Ncoa5,
Sirt2, Mzf1, Tnk1, Lzts1, Trim62, Uaca, Foxm1
